aminoacyl-tRNA ligase activity
Dictyostelium discoideum, Gene Ontology annotations

Catalysis of the formation of aminoacyl-tRNA from ATP, amino acid, and tRNA with the release of diphosphate and AMP.

Identifier: GO:0004812
Synonyms: aminoacyl-tRNA synthetase activity
Parent terms: is a ligase activity, forming carbon-oxygen bonds; is a catalytic activity, acting on a tRNA
Child terms with annotated genes: alanine-tRNA ligase activity (2); arginine-tRNA ligase activity (2); aspartate-tRNA ligase activity (3); asparagine-tRNA ligase activity (2); cysteine-tRNA ligase activity (2); glutamate-tRNA ligase activity (2); glutamine-tRNA ligase activity (1); glycine-tRNA ligase activity (1); histidine-tRNA ligase activity (2); isoleucine-tRNA ligase activity (2); leucine-tRNA ligase activity (2); lysine-tRNA ligase activity (2); methionine-tRNA ligase activity (2); phenylalanine-tRNA ligase activity (3); proline-tRNA ligase activity (2); serine-tRNA ligase activity (2); threonine-tRNA ligase activity (2); tryptophan-tRNA ligase activity (2); tyrosine-tRNA ligase activity (2); valine-tRNA ligase activity (2)
Aspect: molecular function
Evidence codes: IEA electronic annotation

Genes annotated directly: enables, IEA (37):
- alaS (alanine-tRNA ligase)
- argS1 (arginine-tRNA ligase)
- argS2 (arginine-tRNA ligase)
- asnS1 (asparagine-tRNA ligase)
- asnS2 (asparagine-tRNA ligase)
- aspS1 (aspartate-tRNA ligase)
- aspS2 (aspartate-tRNA ligase)
- cysS (cysteine-tRNA ligase)
- glnS (glutamine-tRNA ligase)
- gluS (glutamate-tRNA ligase)
- glyS (glycine-tRNA ligase)
- ileS (isoleucine-tRNA ligase)
- leuS (leucine-tRNA ligase)
- lysS (lysine-tRNA ligase)
- malaS (alanine-tRNA ligase)
- maspS (aspartate-tRNA ligase)
- mcysS (cysteine-tRNA ligase)
- metS (methionine-tRNA ligase)
- mgluS (glutamate-tRNA ligase)
- mileS (isoleucine-tRNA ligase)
- mleuS (leucine-tRNA ligase)
- mlysS (leucyl-tRNA synthetase)
- mmetS (methionine-tRNA ligase)
- mpheS (phenylalanine-tRNA ligase)
- mproS (proline-tRNA ligase)
- mserS (serine-tRNA ligase)
- mtrpS (tryptophan-tRNA ligase)
- mtyrS (tyrosine-tRNA ligase)
- pheSA (phenylalanine-tRNA ligase, alpha subunit)
- proS (proline-tRNA ligase)
- serS (serine-tRNA ligase)
- thrS1 (threonine-tRNA ligase)
- thrS2 (threonine-tRNA ligase)
- trpS (tryptophan-tRNA ligase)
- tyrS (tyrosine-tRNA ligase)
- valS1 (valine-tRNA ligase)
- valS2 (valine-tRNA ligase)

Further genes annotated to more specific terms (3):
hisS, pheSB, mhisS
